# hereditary spastic paraplegia 9A

Organism: Rattus norvegicus
Source: Alliance of Genome Resources disease annotations
Evidence codes: IEA electronic annotation

A hereditary spastic paraplegia that has material basis in autosomal dominant heterozygous mutation in the ALDH18A1 gene on chromosome 10q24.

Associated genes (1):
- Aldh18a1 (aldehyde dehydrogenase 18 family, member A1): implicated via orthology, IEA based on ALDH18A1 (Hsa)

Identifier: DOID:0110824
Synonyms: AD-SPG9A; autosomal dominant complex spastic paraplegia type 9A; autosomal dominant spastic paraparesis; autosomal dominant spastic paraplegia 9A; bilateral cataracts, gastroesophageal reflux, and spastic paraparesis with amyotrophy; cataracts, motor neuronopathy, short stature and skeletal abnormalities
Parent terms: is a autosomal dominant disease; is a hereditary spastic paraplegia; is a cataract; is a Growth Disorders
